Organism: Homo sapiens
Source: miEAA, miRBase Pubmed precursor

microRNAs (1):
- hsa-mir-7515

microRNA set: 23087254
